# malate synthase activity

Organism: Pseudomonas aeruginosa PAO1
Source: Gene Ontology annotations
Aspect: molecular function
Evidence codes: IBA biological aspect of ancestor; IEA electronic annotation

Catalysis of the reaction: acetyl-CoA + glyoxylate + H2O = (S)-malate + CoA + H+.

Genes annotated directly (1):
- glcB (malate synthase G): enables, IEA; IBA

Identifier: GO:0004474
Parent terms: is a acyltransferase activity, acyl groups converted into alkyl on transfer
